Cancer stem cell, Liver, Hepatocellular Carcinoma
Mus musculus, CellMarker 2.0

Papers: A Transforming Growth Factor-β and H19 Signaling Axis in Tumor-Initiating Hepatocytes That Regulates Hepatic Carcinogenesis. Hepatology (Baltimore, Md.) 2019 (PMID 30014520)
Tissue: Liver
Condition: Hepatocellular Carcinoma

Marker genes (1):
- Cd44 (CD44 antigen): experiment (PMID 30014520)
